Organism: Danio rerio
Source: FishEnrichr library GO Biological Process 2018
Set type: genes annotated to a Gene Ontology biological process

Genes (15):
baxa, cdkn1ba, cdkn1bb, cygb1, gadd45ba, hsp70, hsp70l, jun, mt2, mtf1, pcxb, rad51, sod2, sumo1, tap2a

Set: response to cadmium ion (GO:0046686)
